Transcription factor: PRDM9 (PR/SET domain 9)
Species: Homo sapiens
Database: ChEA3, GTEx co-expression library
Content: the 300 genes whose expression follows the factor's most closely across GTEx samples

Co-expressed genes (300):
MEIOSIN, SSX3, SMC1B, FMR1NB, MEIOB, ZCWPW1, SYCP3, TOPAZ1, SYCP1, RBMXL3, DMRTC2, PRR23A, RAD51AP2, TEX101, TERB1, DAZL, C18orf63, ASZ1, CTCFL, CCDC172, PRDM7, MAJIN, STAG3, SPO11, TEX19,
DPEP3, PRR23B, RNF17, MAGEC2, ZNF541, PAGE1, C5orf47, DCAF4L2, TRIM60, TSPYL6, MAGEB6, MAGEC1, CCNB3, TEX14, HORMAD1, ANHX, FBXO47, PASD1, ACTL8, HORMAD2, MOV10L1, TDRG1, CCDC73, DCAF4L1, DDX4,
FKBP6, MAGEA4, RBM46, MAGEA3, ANKRD31, PRAME, TDRD12, PNMA6E, PPP4R3C, STK31, LINC01019, MAGEA1, DMRTB1, RBM44, MAGEA10, DMRT1, ESX1, TFDP3, TDRD1, LINC01206, IHO1, VCX3A, NPAP1, KASH5, SYCP2,
EID3, SLC25A31, SYNGR4, PAGE5, PSMA8, MORC1, KDM5B, TDRD5, PIWIL2, RBMXL2, TCAM1P, MAGEB10, WDR62, MAGEB2, RAD9B, KRABD1, LINC01838, TAF7L, HSF2BP, KCTD19, NUP188, ADAD2, IFT122, SYCE1, INCA1,
EXD1, TUBB4B, MEIOC, SPATA22, TEX30, TKTL1, LINC01606, DDX43, FOXR2, GGA1, KIF24, KDM1A, PRR19, DCAF8L1, SSX1, SRRM2-AS1, DNAJC5G, TESMIN, LINC00837, LINC00567, ZPBP2, REDIC1, PPM1G, LINC01015, MAGEA6,
LINC00661, NAA11, TUBA3C, PRRC2A, CCDC158, SHCBP1L, COX6B2, TUBA3D, SPDYA, MAEL, DPY19L2P2, PIWIL1, NUP210L, MAGEA11, PLEKHG4, MAGEB4, TBL2, SLC25A3P1, SYCE2, DNM1P46, PKMYT1, LINC02116, BTBD18, REXO5, ATP8B5P,
CCDC87, TKTL2, SENP1, GSTM3, PHF7, SAYSD1, FAR2P1, LDHAL6B, COX8C, AURKC, DSCR8, TERB2, ZNF560, SYCE3, YBX2, GDPD4, BOLL, LINC02076, DNAH8, FBRS, WDR87, BRD8, TCP10L3, CT47B1, ZNF729,
MRGBP, LUZP4, ZNF473, SPATA8, LINC00930, TRIM71, TTC21A, HENMT1, MAGEB1, GLB1L, LINC02475, HSF5, DNAAF8, C5orf58, FAM9A, CCDC157, POM121L2, FOXR1, C9orf43, LIN28B, CMTR1, NR6A1, GPR137, LINC00879, FAM228A,
STKLD1, LEF1-AS1, LINC00654, GAB4, SPATA33, SCAND3, KDM4D, MYADML, REEP6, LINC02367, C1orf167, VCX2, FAM225A, LINC02901, PRSS38, SAGE1, CATSPERG, HDGFL1, BRME1, RPL39L, TRPC5OS, TSPY2, ZPBP, LRRC36, SPESP1,
LRWD1, LINC00905, MEX3B, PCSK4, DRC10, CCDC150, DEFB123, ADAM2, FOXN4, POTEC, C2orf78, SHOC1, SPINK2, CCHCR1, OTUD6A, ANKRD30BL, NUTM1, LINC00564, PRPS1L1, SPATA31D1, PFN4, KRT18P55, RUVBL2, CCER1, SEPTIN14,
SUPT5H, RPL10L, CNTD1, DOT1L, ACRBP, ACR, CST9L, AGBL5, C16orf95, FBXO24, DNHD1, BAG6, CETN3, ISYNA1, TDRD10, TCP10L2, SLC6A16, PABPC3, GTSF1, MARCHF11, LINC00477, REC114, USP29, C1orf94, C16orf96,
NUP214, SLC6A10P, DRC5, CCDC116, CATSPERE, LINC01815, TPTE2, ODF2, FBXW5, RAD17, FNDC11, FAM186B, C19orf84, TMEM225B, TMEM239, CCDC42, FAM225B, LINC02318, RAB11FIP5, MARCHF10, SLC9B1, ABCA17P, AXDND1, AKR1E2, DCAF12L1
